Organism: Homo sapiens
Source: Enrichr library BioPlex 2017
Set type: proteins that physically interact with the named protein or belong to its complex
Resource: http://bioplex.hms.harvard.edu/

Genes (19):
- KBTBD7 (kelch repeat and BTB domain containing 7)
- MRPL10 (mitochondrial ribosomal protein L10)
- MRPL12 (mitochondrial ribosomal protein L12)
- MRPL28 (mitochondrial ribosomal protein L28)
- MRPL35 (mitochondrial ribosomal protein L35)
- MRPL37 (mitochondrial ribosomal protein L37)
- MRPL39 (mitochondrial ribosomal protein L39)
- MRPL4 (mitochondrial ribosomal protein L4)
- MRPL41 (mitochondrial ribosomal protein L41)
- MRPL42 (mitochondrial ribosomal protein L42)
- MRPL47 (mitochondrial ribosomal protein L47)
- MRPL50 (mitochondrial ribosomal protein L50)
- MRPS30 (mitochondrial ribosomal protein S30)
- PDGFB (platelet derived growth factor subunit B)
- RPL13 (ribosomal protein L13)
- RPL18 (ribosomal protein L18)
- RPL7 (ribosomal protein L7)
- RPS8 (ribosomal protein S8)
- ZNF274 (zinc finger protein 274)

Gene list: MRPL27
